# serine O-acyltransferase activity

Organism: Homo sapiens
Source: Gene Ontology annotations
Aspect: molecular function
Evidence codes: EXP inferred from experiment; IBA biological aspect of ancestor; IEA electronic annotation

Catalysis of the reaction: a fatty acyl-CoA + L-seryl-[protein] = CoA + O-fatty acyl-L-seryl-[protein].

Genes annotated directly (1):
- MBOAT4 (membrane bound ghrelin O-acyltransferase MBOAT4): enables, EXP PMID:18443287; IBA; IEA

Identifier: GO:0016412
Parent terms: is a acyltransferase activity, transferring groups other than amino-acyl groups
